regulation of cellular response to oxidative stress
Gallus gallus, Gene Ontology annotations

Any process that modulates the frequency, rate or extent of cellular response to oxidative stress.

Identifier: GO:1900407
Parent terms: is a regulation of cellular response to stress; is a regulation of response to oxidative stress
Regulates: regulates cellular response to oxidative stress
Child terms with annotated genes: regulation of removal of superoxide radicals (5)
Aspect: biological process
Evidence codes: IBA biological aspect of ancestor; IEA electronic annotation

Genes annotated directly (4):
- MAPKAP1 (mitogen-activated protein kinase associated protein 1): involved in, IEA
- PARK2 (parkin RBR E3 ubiquitin protein ligase): involved in, IEA
- PINK1 (PTEN induced putative kinase 1): involved in, IEA
- SLC25A14 (solute carrier family 25 member 14): involved in, IBA; IEA

Further genes annotated to more specific terms (5):
- GCH1 (GTP cyclohydrolase 1)
- NFE2L2 (nuclear factor, erythroid 2 like 2)
- CD36 (CD36 molecule)
- ATP7A (ATPase, Cu++ transporting, alpha polypeptide)
- FBLN5 (fibulin 5)
